# thiaminase activity

Organism: Arabidopsis thaliana
Source: Gene Ontology annotations
Aspect: molecular function
Evidence codes: IEA electronic annotation

Catalysis of the reaction: H2O + thiamine = 4-amino-5-hydroxymethyl-2-methylpyrimidine + 5-(2-hydroxyethyl)-4-methylthiazole + H+.

Genes annotated directly (2):
- AT3G16990 (heme oxygenase-like, multi-helical): enables, IEA
- AT5G32470 (heme oxygenase-like, multi-helical): enables, IEA

Identifier: GO:0050334
Parent terms: is a hydrolase activity, acting on carbon-nitrogen (but not peptide) bonds
